Organism: Homo sapiens
Source: Harmonizome dataset Pathway Commons Protein-Protein Interactions
Set type: interacting protein
Association: protein-protein associations from low-throughput or high-throughput protein-protein interaction data
Measurement: association by data aggregation

Genes (3):
CUL3 FBXO6 UBC

Set: FUCA2
fucosidase, alpha-L- 2, plasma. This gene encodes a plasma alpha-L-fucosidase, which represents 10-20% of the total cellular fucosidase activity. The protein is a member of the glycosyl hydrolase 29 family, and catalyzes the hydrolysis of the alpha-1,6-linked fucose joined to the reducing-end N-acetylglucosamine of the carbohydrate moieties of glycoproteins. This enzyme is essential for Helicobacter pylori adhesion to human gastric cancer cells. [provided by RefSeq, Aug 2010] (NCBI Entrez Gene Database, 2519)
Link: http://www.ncbi.nlm.nih.gov/gene/2519
